Organism: Homo sapiens
Source: CellMarker 2.0
Tissue: Esophagus
Condition: normal

Marker genes (1):
- KRT4 (keratin 4): experiment (PMID 31892341)

Cell type: Stratified keratinocyte, Esophagus
Papers: scRNA-seq assessment of the human lung, spleen, and esophagus tissue stability after cold preservation. Genome biology 2020 (PMID 31892341)
